regulation of rRNA stability
Homo sapiens, Gene Ontology annotations

Any process that modulates the propensity of rRNA molecules to degradation. Includes processes that both stabilize and destabilize rRNAs.

Identifier: GO:0044357
Synonyms: regulation of ribosomal RNA stability
Parent terms: is a regulation of RNA stability; is a regulation of rRNA catabolic process
Aspect: biological process
Evidence codes: IMP mutant phenotype

Genes annotated directly (1):
- DDX49 (DEAD-box helicase 49): involved in, IMP PMID:29618122
